# purine nucleotide biosynthetic process (GO:0006164)

Organism: Drosophila melanogaster
Source: FlyEnrichr library GO Biological Process GeneRIF Predicted zscore
Set type: genes predicted for the term from their co-expression with genes already linked to it

Genes (83):
- 14-3-3zeta (14-3-3zeta)
- Vha13 (Vacuolar H[+] ATPase 13kD subunit)
- jeb (jelly belly)
- Shal (Shaker cognate l)
- Eip93F (Ecdysone-induced protein 93F)
- rl (rolled)
- Sema1a (Semaphorin 1a)
- Rab3 (Rab3)
- Pka-C1 (Protein kinase, cAMP-dependent, catalytic subunit 1)
- Aplip1 (APPL-interacting protein 1)
- rut (rutabaga)
- eIF4EHP (eukaryotic translation initiation factor 4E homologous protein)
- alphaSnap (alpha Soluble NSF attachment protein)
- DENR (Density regulated protein)
- Lis-1 (Lissencephaly-1)
- Cow (Carrier of Wingless)
- Rbfox1 (RNA-binding Fox protein 1)
- Dop1R1 (Dopamine 1-like receptor 1)
- toy (twin of eyeless)
- fwe (flower)
- Rab4 (Rab4)
- Atg1 (Autophagy-related 1)
- Hr3 (Hormone receptor 3)
- Lrp4 (LDL receptor related protein 4)
- ey (eyeless)
- Ten-a (Tenascin accessory)
- mGluR (metabotropic Glutamate Receptor)
- RabX4 (RabX4)
- Hs3st-B (Heparan sulfate 3-O sulfotransferase-B)
- Syt4 (Synaptotagmin 4)
- Vhl (von Hippel-Lindau)
- wit (wishful thinking)
- 2mit (2mit)
- Tob (Transducer of ERBB2)
- Scgbeta (Sarcoglycan beta)
- Schip1 (Schwannomin interacting protein 1)
- sNPF (short neuropeptide F precursor)
- Tace (tace)
- Rtnl1 (Reticulon-like1)
- Dh44-R1 (Diuretic hormone 44 receptor 1)
- Syx13 (Syntaxin 13)
- Gfrl (Glial cell line-derived neurotrophic family receptor-like)
- Hr38 (Hormone receptor-like in 38)
- 5-HT1A (5-hydroxytryptamine (serotonin) receptor 1A)
- PIP4K (Phosphatidylinositol 5-phosphate 4-kinase)
- Lar (Leukocyte-antigen-related-like)
- sr (stripe)
- dnc (dunce)
- dac (dachshund)
- Actbeta (Activin-beta)
- tow (target of wingless)
- cpo (couch potato)
- Sema2b (Semaphorin 2b)
- CaMKII (Calcium/calmodulin-dependent protein kinase II)
- Oamb (Octopamine receptor in mushroom bodies)
- Plc21C (Phospholipase C at 21C)
- Zyx (Zyxin)
- cmpy (crimpy)
- Snap25 (Synaptosomal-associated protein 25kDa)
- miple1 (midkine and pleiotrophin 1)
- Nep3 (Neprilysin 3)
- Rab14 (Rab14)
- Pur-alpha (Purine-rich binding protein-alpha)
- pre-mod(mdg4)-AD (pre-mod(mdg4)-AD)
- Lgr1 (Leucine-rich repeat-containing G protein-coupled receptor 1)
- CRMP (Collapsin Response Mediator Protein)
- Eip75B (Ecdysone-induced protein 75B)
- Sdc (Syndecan)
- Ddc (Dopa decarboxylase)
- nSyb (neuronal Synaptobrevin)
- hook (hook)
- tau (tau)
- Appl (beta amyloid protein precursor-like)
- mei-P26 (meiotic P26)
- Rheb (Ras homolog enriched in brain)
- Hs3st-A (Heparan sulfate 3-O sulfotransferase-A)
- Alk (Anaplastic lymphoma kinase)
- Nlg3 (Neuroligin 3)
- CASK (CASK)
- stck (steamer duck)
- Galphao (G protein alpha subunit o)
- pHCl-1 (pH-sensitive chloride channel 1)
- Nlg2 (Neuroligin 2)
